Organism: Homo sapiens
Source: Rat Genome Database disease ontology annotations
Evidence codes: EXP inferred from experiment; IAGP association of genotype and phenotype

Genes annotated directly (3):
- GARS1 (glycyl-tRNA synthetase 1): EXP from CTD; IAGP from ClinVar; IAGP from OMIM; 7 more
- PNPO (pyridoxamine 5'-phosphate oxidase): IAGP from ClinVar PMID:24266778
- REEP1 (receptor accessory protein 1): EXP from CTD

Disease: autosomal dominant distal hereditary motor neuronopathy 5
An autosomal dominant distal hereditary motor neuronopathy that is characterized by onset of distal muscle weakness and atrophy predominantly affecting the upper limbs in the first few decades of life and that has material basis in heterozygous mutation in the GARS gene on chromosome 7p14.
Identifier: DOID:0111203
Synonyms: DHMN5; DHMN5A; DHMN-V; DHMN VA; distal hereditary motor neuronopathy, Harding type VA; distal hereditary motor neuronopathy type 5
Parent terms: is a autosomal dominant distal hereditary motor neuronopathy
